Gene group: Basonuclin zinc finger proteins (BNC)
Species: Homo sapiens
Database: HGNC gene groups
Description: References: PMID:20870008.
Identifier: HGNC group 2242

Members (2):
- BNC2 (basonuclin zinc finger protein 2)
- BNC1 (basonuclin zinc finger protein 1)
